Organism: Homo sapiens
Source: ChEA3 tissue library, breast
Content: genes co-expressed with the factor in samples of this tissue

Co-expressed genes (300):
FRMPD2, ARHGAP42P4, ZNF660, UGT3A1, BST1, DUX4L32, AC005154.7, SLC35F4, RP11-432M8.5, PSORS1C1, MST1L, PNPLA1, SPEM2, RP11-301G19.2, POLR3GP2, LRRC74A, USP17L11, NKX2-4, USP17L8, RP11-567B20.1, RP11-61K20.1, FAM90A22, SPEM1, TUBB1P1, GLB1L,
RP11-46P12.1, RP11-446H18.1, STRADBP1, LL22NC03-84E4.11, XRCC6P5, RP11-811I15.1, OR2AQ1P, RP11-46D6.5, IFNWP4, RP11-23B5.2, OR10AA1P, RP11-56P9.6, AC018735.1, CTD-2037K23.1, HIGD1AP17, RP11-537H15.4, AK6P1, IGHEP1, RP11-344A7.1, FAM90A4P, RP11-191H23.1, FRMPD2B, PSORS1C2, KRT18P38, AC017081.2,
GSTA11P, RP11-72M10.4, RP11-46D6.4, CTBP2P4, POU4F3, CLEC4GP1, HMGB3P2, RP11-384D10.1, SAPCD2P3, RPL7P22, SPZ1, EIF4E1B, CHST5, SCIMP, IZUMO2, MTCP1, RP11-211A18.1, OR5BJ1P, SUN3, RP11-586E1.1, RP3-422G23.4, AADACL3, RP11-485B17.10, RP11-393N4.1, RP11-272G22.3,
OR7E111P, RYR3, RP11-81B10.2, POLR3K, OR13K1P, TRIL, MADCAM1, AC019109.1, AP000721.4, CTD-2126E3.5, CTC-360J11.7, USP17L9P, RPS12P21, HCAR2, TUBB8P11, RP11-687F6.4, TLL2, USP17L15, ERG, CPQ, SLC1A7, PFN1P12, TMEM72, RPL7P12, PRPF38AP1,
SLC17A4, FRMPD3, TMEM238L, GJB6, ZNF843, BRCC3P1, HSPA12A, SLC60A2, USP17L17, STX1A, CH17-13I23.2, RP11-597D13.7, LCE1A, OR7E155P, RP11-622O11.5, NEXMIF, SYT15, RPL21P104, TAF3, NDST2, TP53TG5, MROH8, HMGB1P39, RP11-321E2.2, CTD-2530H12.5,
ANXA13, OR4C48P, FAM90A24, RP1-95L4.3, KB-1027C11.4, RP11-59E19.3, OXCT2, CPNE6, THSD7B, USP17L6P, CH17-60O17.11, IGHVII-44-2D, IGKV1OR1-1, USP17L14P, RP1-34L19.1, RP11-432M8.12, NKAIN3, PRELID3A, KYNUP2, NF1P8, RFTN2, LDB1, TNFRSF9, USP17L16P, MST1P2,
WFDC3, OTUD4P1, AC073465.1, RP11-359B20.1, RLN3, RP1-40G4P.1, TUBB3P1, CTD-2006C1.13, FTLP6, RASGRP4, RP11-67P15.1, CFAP68, LRRC37A5P, VNN3P, PASK, MPPE1P1, LILRA5, L1TD1, AC009487.6, SLC13A3, LHX9, RP11-1281K21.3, RP11-362I1.2, AGMO, DUX4L46,
FAM90A2P, RP3-336K20__B.2, MAGOH2P, ARHGAP42P5, CLUH, ZBTB8B, SLC51B, ABC7-42404400C24.1, RP11-505K9.4, ARPIN, RP11-250H24.6, COQ6, ZNF583, SYT6, PFN1P3, TUBB8P10, TMUB2, AC012078.2, NF1P6, MTND2P12, RPL3P11, PSMB3P2, TUBB8P6, ZNF543, USP17L7,
OR7E108P, CRAT, USP17L10, MSS51, CEACAM20, MAK, POMGNT1, RP11-134E15.1, RP3-389A20.2, GOLGA8VP, PPIL3, NICN1, PFN1P4, EFHC1, RPL6P25, PNOC, RP11-680E19.1, C5orf47, ABCB5, RP11-166N6.3, USP17L2, FAM161A, SMCO4, HSD17B1, DENND2A,
CFL1P1, ZNF473, IL10, MAP1LC3C, OR10AK1P, CRIPTO, BUD23, AIRE, APOBEC3D, KLHL30, RP11-62H7.2, FAM90A10, ZFP37, FAM90A26, ZNF737, AC002310.10, MLECP1, KIF21B, EBPL, RP11-432M8.9, MED15, SPMIP8, PRR20A, PRR20B, PRR20D,
PRR20E, AC005086.2, CTD-2651B20.5, FAM90A12, LINC03041, PRR23C, BRDT, VSX1, PIWIL2, AC004893.10, ARMH3, RP1-273G13.1, CALHM1, RP11-29O6.2, KARS1P2, AC025335.1, AS3MT, RPS6P20, LY6G5B, TRMT9B, MST1, RP11-640M9.4, TTC41P, SLC44A3-AS1, GCK,
AFAP1, PRR20C, IGHVII-20-3, TUBB4B, LINC01347, TMEM132B, FAM90A9, RP11-220D10.1, FOSB, CFAP52, TUBB8P4, MYL10, HSF5, RP11-192C21.1, ASB18, MAGI2, SNX22, RP11-501C14.9, ZNF620, IGKV1OR2-118, FBXL18, RXRB, GS1-124K5.12, TUBB8P3, TUBB4AP1

Transcription factor: RUNX3 (RUNX family transcription factor 3)
